MAF (MAF bZIP transcription factor)
Homo sapiens, ChEA3 tissue library, ovary

Content: genes co-expressed with the factor in samples of this tissue

Co-expressed genes (300):
NAA11 RP11-874G11.1 AC129492.1 CD247 AC006466.5 RP11-385M4.2 KB-1183D5.16 USF1P1 MPC1L YTHDF2P1 CD2 ANKRD24 IGLV2-33 IGBP1P1 IGLV2-18 BRWD3 OR7E39P RPS19P6 CA15P2 SF3A1 LL22NC03-22A12.12 IL17REL WIPF1 HNRNPA1P76 RPL29P11
ASAH2B CBLN3 KCNJ4 RNF123 AC006499.2 PPIE SAMD11P1 FIS1 RP11-357G3.1 TRBV18 CLEC4GP1 RP11-571F15.3 PTGDR ABHD17AP5 IGLV10-67 PARP12 CYGB HECA C1DP3 DRC5 RP1-102E24.6 KRTAP10-8 RASL12 AKAP13 ACTG1P11
ACTG1P2 ANP32AP1 IGLV10-54 IGHV3-22 AKR1D1P1 RP1-203P18.1 GOLGA6L7 CTD-2616J11.11 DND1P1 TRBV20-1 E2F6P2 NCKAP5L SLC35E1P1 ONECUT1 AC092718.1 AMER1 RP11-399F4.1 IGLV4-60 KMT5AP1 ZNF296 FOXB2 RP1-37E16.12 RP11-174O3.3 OR52P1 SLC35D3
SIT1 RP11-534I8.1 RP11-686G8.1 FGD2 ZNF385A FAM50B PPARD YY1 NUBP2 AC108039.3 R3HDM1 CD99L2 RP11-234A1.1 IGLVI-70 LTA C6orf132 SMTNL1 PTCHD1 REXO1L12P MPEG1 RAB42P1 AZIN2 TMEM121 CERCAM TCL1A
KCNA2 CHRDL1 OR10Q2P PPEF1 RP11-274B21.13 ESR2 AC004066.2 PPP2R2D RCBTB1 IGKV1OR2-108 TIAM2 BATF2 CAPN5 GSG1L JAZF1 AC233755.1 GPR31 FAM111A PCED1CP CREBBP CADM3 STRC ATP5MC1P5 AC007395.4 ZMIZ1
FAM151A GTF2F2 IGHV3-63 DPRXP2 BTN2A2 CTB-133G6.1 MTAP LHFPL4 RP11-864J10.2 SACK1C WDFY2 TMEM255B DAPK2 SP100 TRAV8-4 IGHV3-47 LHPP HRK CETP RAB33A DLL1 PACSIN1 RP11-124L9.6 ALDH3B2 LIN28AP1
IRF5 RP11-613E4.4 CD79B IGHA1 MBD6 KDM2B TOR2A CNTN2 RP11-301G21.1 TOMM22 GAL3ST4 PPP2R3B ELOCP28 SPOPL RBM14-RBM4 RP5-1057J7.1 CCNL2P1 RP11-1023L17.1 USP25 RP11-632K20.6 AC004985.12 NAB2 EDC4 WDFY4 ANKRD61
ZNF460 KRTAP5-6 DHFR2 IGKV1-9 ADGRE2 RP11-106M3.2 PAICSP5 CRYBG2 EGFL8 MGAT3 RFX3 IGHV1-67 AC090958.1 CD19 FOXJ3 NCKIPSD ULBP3 RP11-241M13.2 NCF1C TLR9 LHFPL6 EVI2B HSPA12B SLC5A10 APLNR
CCDC88C IGHV4OR15-8 MUC1 RARA NRROS AC136616.2 HIF1AN PSKH1 CARMIL2 HIC1 TMEM150C KAT6A YY1P1 CLCC1 RP1-130H16.18 FOXRED2 RP11-812E19.9 MRPL53 FCGR2C RP11-190G13.4 NKD1 TRAC APBA1 AC011999.1 TRBC2
SIGLEC10 CYP2D8P RP11-370B6.1 TBC1D10C INPP5J IGLC5 RP11-440J4.2 RP11-155N3.4 RORA ADRB3 LRFN1 RPL37P23 IGHV3OR16-8 LIN52 NDUFV1 RP1-149A16.16 CPSF1P1 ATP6V0E1P1 CAMK1 CYP4F27P SH2D3C S1PR4 PTDSS2 TTC28 CD27
RP11-540D14.8 PACS2 CC2D1B THEM7P IGHV4-31 CBFA2T3 TRIM17 IGLC7 RP5-1106E3.1 TTI1 CCDC180 OR4A1P MOCS3 GXYLT1P6 BRD1 TMC8 COG5 CYFIP2 RP11-47A17.2 HNRNPA1P26 RASGRP2 RASA4 SDHCP3 TRIM66 AC017028.1
SLC35E4 PRSS3P1 EIF4E2P1 LPO RP11-1007J8.1 TRBV19 SRGAP3 TRBV5-4 AC104978.1 TCIRG1 RP3-393P12.1 IGKV1D-27 TMEM116 SOD3 AC114755.7 PKD1P5 YJU2 IL2RB RP4-778K6.1 SMPD3 RPL5P12 CHAF1A ADAT2 GRIN3B RPL12P9
